lymphangiogenesis
Rattus norvegicus, Gene Ontology annotations

Lymph vessel formation when new vessels emerge from the proliferation of pre-existing vessels.

Identifier: GO:0001946
Synonyms: lymph vessel formation
Parent terms: is a anatomical structure morphogenesis; is a anatomical structure formation involved in morphogenesis; part of lymph vessel morphogenesis
Child terms with annotated genes: branching involved in lymph vessel morphogenesis (2)
Aspect: biological process
Evidence codes: IBA biological aspect of ancestor; IEA electronic annotation; ISO sequence orthology; ISS sequence or structural similarity

Genes annotated directly (6):
- Ccbe1 (collagen and calcium binding EGF domains 1): acts upstream of or within, ISO | involved in, IEA; ISO
- Flt4 (Fms related receptor tyrosine kinase 4): involved in, ISS; ISO
- Pdpn (podoplanin): acts upstream of or within, ISO | involved in, ISS
- Prox1 (prospero homeobox 1): involved in, IEA; ISO
- Ptpn14 (protein tyrosine phosphatase, non-receptor type 14): involved in, IBA; IEA; ISO
- Sox18 (SRY-box transcription factor 18): acts upstream of or within, ISO | involved in, IBA; IEA; ISO

Genes annotated directly: acts upstream of or within, ISO (4):
Clec14a, Nfatc1, Ppp3cb, Vegfa

Genes annotated directly: involved in, ISO (4):
- Acvrl1 (activin A receptor like type 1)
- Foxc2 (forkhead box C2)
- Acvr2b (activin A receptor type 2B)
- Bmpr2 (bone morphogenetic protein receptor type 2)

Further genes annotated to more specific terms (1):
- Tie1 (tyrosine kinase with immunoglobulin-like and EGF-like domains 1)
